# OBI1 (ORC ubiquitin ligase 1)

Organism: Homo sapiens
Source: TransmiR v3, ChIP-seq

Level 1: binding at a predicted promoter (6):
- hsa-mir-4485
- hsa-mir-1302-10
- hsa-mir-4793
- hsa-mir-7-3
- hsa-mir-12136
- hsa-mir-6859-2

Level 2: binding at a promoter supported by high-throughput data (3):
hsa-mir-3680-1, hsa-mir-612, hsa-mir-6859-3
